Organism: Mus musculus
Source: Enrichr library Mouse Gene Atlas
Set type: genes expressed above or below average in a tissue or tissue sample
Resource: http://biogps.org/downloads/

Genes (153):
Wt1, H1f8, Sema5a, 4933439C10Rik, Inha, 6330412A17Rik, Rsph3a, Smarca1, Atp13a5, D12Ertd673e, LOC624295, Rfpl4, Cnmd, Dpysl4, Greb1, E330017L17Rik, Wnt10b, E330034G19Rik, Naalad2, Sox3, Zfp618, D6Ertd527e, 4933427D06Rik, Map2k7, Hoxd9,
Serpina5, A530020G20Rik, Fshr, Stc1, 5430414B12Rik, Elobl, Hoxc6, Tle2, Oosp3, Hoxc4, Pramel25, Obsl1, Oas1e, Astl, Galnt15, 1200016E24RIK, Hoxd3os1, Aebp1, Ephx2, E230016K23Rik, Zp3, Fndc7, Ptgfr, C87414, 4732490B19Rik,
Plat, Syne2, Lbx2, Bcat1, Aldh1a1, Tcl1b1, Lhcgr, Sulf2, Elovl5, Greb1l, C87499, Adamts19, Socs2, Prlr, Idh1, Foxl2os, Mex3c, Tenm4, Fbxw19, Fbxw24, Lama1, Tmem212, Nlrp5, Wee2, 6720475J19Rik,
Cped1, Prss35, Inhbb, LOC100503868, Grb14, Pdlim4, Bmp15, Gdf9, Lrrc74b, Fkbp5, Sox4, Nlrp4a, Tcf21, Nlrp4g, Esr2, Ebf4, Pigt, Hsd17b1, Zbed3, Cfh, Gja1, Nr5a2, Hdc, Oog1, Misfadt,
8030451A03Rik, Hsd3b1, Scap, Cyp19a1, Ssu2, Wnt6, Tsc22d1, LOC100504230, Padi6, Nobox, Wdr41, Zp2, Hsd17b7, Dnah5, Oosp1, Omt2b, Zp1, Oog3, AU021034, Lamc3, Cables1, Pramel27, Acsbg1, Fbxw18, Omt2a,
Obox2, Cyp11a1, Nlrp4b, Tmem218, Ltbp1, Tmem86a, Zar1, Sfrp4, Gstm2, Spsb1, Mos, Akr1cl, Bcl2l10, AI314831, Ovgp1, Gm2a, Cdk16, 2300002M23Rik, Soat1, E330037M01Rik, Kctd14, Foxl2, C87977, Hddc2, Khdc1b,
Me1, 6720460K10Rik, Fdx1

Gene list: ovary
